Organism: Homo sapiens
Source: Enrichr library GeneSigDB
Set type: gene signatures transcribed from tables of published papers
Resource: https://pubmed.ncbi.nlm.nih.gov/22110038/

Genes (17):
NSD2 TRIM31 TCL1A FCGR3B ZNF432 THPO RLF PTCH2 NMRAL1 VAC14 CASK CFB HSD11B1 NFKB2 TBR1 FBXO7 SLC1A6

Gene set: 16610948-Table3
Study: PMID:16610948
